# hereditary angioedema 7

Organism: Homo sapiens
Source: Rat Genome Database disease ontology annotations
Evidence codes: IAGP association of genotype and phenotype

A hereditary angioedema that is characterized by onset of recurrent episodic swelling of the face, lips, and oral mucosa in the second decade and that has material basis in heterozygous mutation in the MYOF gene on chromosome 10q24.33.

Genes annotated directly (1):
- MYOF (myoferlin): IAGP from ClinVar; IAGP from OMIM; IAGP from ClinVar PMID:25741868; 1 more

Identifier: DOID:0061393
Synonyms: HAE7; MYOF-RELATED CONDITION
Parent terms: is a hereditary angioedema
